PRKAR1A
Homo sapiens, miEAA, NPInter mature

microRNAs (228):
hsa-miR-1911-3p, hsa-miR-183-3p, hsa-miR-548o-3p, hsa-miR-875-3p, hsa-miR-3175, hsa-miR-2278, hsa-miR-940, hsa-miR-200c-3p, hsa-miR-30a-3p, hsa-miR-3199, hsa-miR-1229-3p, hsa-miR-216a-3p, hsa-miR-494-3p, hsa-miR-211-5p, hsa-miR-1287-5p, hsa-miR-548w, hsa-miR-1915-3p, hsa-miR-320c, hsa-miR-519c-3p, hsa-miR-548n, hsa-miR-4310, hsa-miR-597-5p, hsa-miR-194-5p, hsa-miR-4269, hsa-miR-761,
hsa-miR-487a-3p, hsa-miR-559, hsa-miR-942-5p, hsa-miR-519a-3p, hsa-miR-548c-3p, hsa-miR-3148, hsa-miR-25-3p, hsa-miR-519b-3p, hsa-miR-204-3p, hsa-miR-186-3p, hsa-miR-519d-3p, hsa-miR-107, hsa-miR-369-3p, hsa-miR-767-3p, hsa-miR-616-3p, hsa-miR-302d-3p, hsa-miR-490-3p, hsa-miR-582-3p, hsa-miR-150-3p, hsa-miR-34a-3p, hsa-miR-7-1-3p, hsa-miR-576-3p, hsa-miR-548d-3p, hsa-miR-523-3p, hsa-miR-3154,
hsa-miR-3120-3p, hsa-miR-4287, hsa-miR-7-2-3p, hsa-miR-525-3p, hsa-miR-548p, hsa-miR-374b-3p, hsa-miR-302b-3p, hsa-miR-32-3p, hsa-miR-196b-3p, hsa-miR-141-3p, hsa-miR-195-3p, hsa-miR-196a-3p, hsa-miR-320b, hsa-miR-1299, hsa-miR-106a-3p, hsa-miR-377-3p, hsa-miR-629-3p, hsa-miR-548x-3p, hsa-miR-16-1-3p, hsa-miR-1286, hsa-miR-410-3p, hsa-miR-548u, hsa-miR-557, hsa-miR-668-3p, hsa-miR-548m,
hsa-miR-342-3p, hsa-miR-93-3p, hsa-miR-507, hsa-miR-1256, hsa-miR-499a-3p, hsa-miR-125b-2-3p, hsa-miR-888-3p, hsa-miR-548h-5p, hsa-miR-374a-3p, hsa-miR-323a-3p, hsa-miR-3139, hsa-miR-450b-3p, hsa-miR-373-3p, hsa-miR-383-5p, hsa-miR-548b-3p, hsa-miR-33b-3p, hsa-miR-100-3p, hsa-miR-641, hsa-miR-15a-3p, hsa-miR-204-5p, hsa-miR-520c-3p, hsa-miR-30e-3p, hsa-miR-20b-3p, hsa-miR-548t-5p, hsa-miR-588,
hsa-miR-200a-3p, hsa-miR-17-3p, hsa-miR-4318, hsa-miR-802, hsa-miR-1323, hsa-miR-561-3p, hsa-miR-2115-3p, hsa-miR-15b-3p, hsa-miR-1258, hsa-miR-769-3p, hsa-miR-590-3p, hsa-miR-34b-3p, hsa-miR-29a-3p, hsa-miR-3150a-3p, hsa-miR-29b-2-5p, hsa-miR-26b-3p, hsa-miR-106b-3p, hsa-miR-320a-3p, hsa-miR-891b, hsa-miR-324-3p, hsa-miR-452-3p, hsa-miR-99a-3p, hsa-miR-4282, hsa-miR-3198, hsa-miR-92a-1-5p,
hsa-miR-664a-3p, hsa-miR-570-3p, hsa-miR-30d-3p, hsa-miR-182-3p, hsa-miR-3146, hsa-miR-515-3p, hsa-miR-1252-5p, hsa-miR-556-3p, hsa-miR-216b-5p, hsa-miR-485-3p, hsa-miR-1271-5p, hsa-miR-92b-3p, hsa-miR-367-3p, hsa-miR-1324, hsa-miR-363-3p, hsa-miR-524-3p, hsa-miR-577, hsa-miR-892a, hsa-miR-5688, hsa-miR-548l, hsa-miR-545-3p, hsa-miR-944, hsa-miR-30c-1-3p, hsa-miR-215-5p, hsa-miR-1827,
hsa-miR-522-3p, hsa-miR-1208, hsa-miR-4263, hsa-miR-200b-3p, hsa-miR-548a-5p, hsa-miR-192-3p, hsa-miR-2276-3p, hsa-miR-518c-3p, hsa-miR-650, hsa-miR-655-3p, hsa-miR-1297, hsa-miR-518e-3p, hsa-miR-205-3p, hsa-miR-429, hsa-miR-497-3p, hsa-miR-548g-3p, hsa-miR-4291, hsa-miR-411-3p, hsa-miR-142-3p, hsa-miR-208a-3p, hsa-miR-548f-3p, hsa-miR-1244, hsa-miR-3173-3p, hsa-miR-548k, hsa-miR-2053,
hsa-miR-526a-5p, hsa-miR-26a-1-3p, hsa-miR-495-3p, hsa-miR-4289, hsa-miR-29c-3p, hsa-miR-548e-3p, hsa-miR-320e, hsa-miR-526b-3p, hsa-miR-551b-3p, hsa-miR-548j-5p, hsa-miR-519e-3p, hsa-miR-520d-3p, hsa-miR-3147, hsa-miR-1321, hsa-miR-4327, hsa-miR-379-3p, hsa-miR-1179, hsa-miR-466, hsa-miR-579-3p, hsa-miR-208b-3p, hsa-miR-3133, hsa-miR-3187-3p, hsa-miR-3145-3p, hsa-miR-4271, hsa-miR-4309,
hsa-miR-16-2-3p, hsa-miR-624-3p, hsa-miR-548i, hsa-miR-20a-3p, hsa-miR-520a-3p, hsa-miR-30b-3p, hsa-miR-151a-3p, hsa-miR-214-3p, hsa-miR-96-3p, hsa-miR-553, hsa-miR-548a-3p, hsa-miR-9-3p, hsa-miR-518d-3p, hsa-miR-1283, hsa-miR-1253, hsa-miR-96-5p, hsa-miR-539-5p, hsa-miR-99b-3p, hsa-miR-18a-3p, hsa-miR-103a-2-5p, hsa-miR-424-3p, hsa-miR-518f-3p, hsa-miR-4311, hsa-miR-130b-3p, hsa-miR-320d,
hsa-miR-335-3p, hsa-miR-1243, hsa-miR-138-2-3p
